Organism: Homo sapiens
Source: MSigDB 2026.2.Hs, Human Phenotype Ontology

Members (10):
SLC20A2, PDGFB, PDGFRB, XPR1, MYORG, NAA60, ERCC8, ERCC6, JAM2, SNORD118

Set: HP_CEREBELLAR_DENTATE_NUCLEUS_CALCIFICATION
Cerebellar dentate nucleus calcification. Pathological deposition of calcium salts in the dentate nucleus of the cerebellum. []
Exact source: HP:0002461
